Plasma cells, Multiple tissues
Mus musculus, singleCellBase

Papers: Generation of a p16 Reporter Mouse and Its Use to Characterize and Target p16 high Cells In Vivo
Tissue: Multiple tissues

Markers, PMID 32949498 (7):
- H13 (histocompatibility 13)
- Herpud1 (homocysteine-inducible, endoplasmic reticulum stress-inducible, ubiquitin-like domain member 1)
- Igkc (immunoglobulin kappa constant)
- Jchain (immunoglobulin joining chain)
- Mzb1 (marginal zone B and B1 cell-specific protein 1)
- Sec11c (SEC11 homolog C, signal peptidase complex subunit)
- Txndc5 (thioredoxin domain containing 5)
